Disease: Rabin-Pappas syndrome
Species: Homo sapiens
Database: GenCC gene-disease validity submissions
Identifier: MONDO:0859331

Genes (1):
- SETD2 (SET domain containing 2, histone lysine methyltransferase): strong (autosomal dominant, Ambry Genetics); strong (autosomal dominant, Labcorp Genetics (formerly Invitae)) PMID:32710489 PMID:37372360; moderate (autosomal dominant, G2P) PMID:32710489 PMID:34978780
